Organism: Candida dubliniensis CD36
Source: Gene Ontology annotations
Aspect: biological process
Evidence codes: IEA electronic annotation

Genes annotated directly (1):
- KRE9 (Kre9p): acts upstream of or within, IEA

GO term: (1->6)-beta-D-glucan biosynthetic process
The chemical reactions and pathways resulting in the formation of (1->6)-beta-D-glucans.
Identifier: GO:0006078
Synonyms: 1,6-beta-glucan anabolism; 1,6-beta-glucan biosynthesis; 1,6-beta-glucan biosynthetic process; 1,6-beta-glucan formation; 1,6-beta-glucan synthesis; beta-1,6 glucan anabolism
Parent terms: is a (1->6)-beta-D-glucan metabolic process; is a beta-glucan biosynthetic process
